# UCCUCUC

Organism: Gallus gallus
Source: miEAA, miRBase Seed family mature

microRNAs (1):
gga-miR-12231-3p
